Phenotype: abnormal follicular dendritic cell physiology
Species: Mus musculus
Database: Mouse Genome Informatics, Mammalian Phenotype annotations of single-gene genotypes
Description: abnormal function of a cell with extensive dendritic processes found in the B cell areas (primary follicles and germinal centers) of lymphoid tissue; follicular dendritic cells have Fc receptors and C3b receptors, and hold antigen in the form of immune complexes on their surfaces for long periods and can present antigen to B cells during an immune response
Identifier: MP:0008197
Parent terms: is a abnormal immune cell physiology
Child terms with annotated genes: abnormal follicular dendritic cell antigen presentation (3)

Genes whose perturbation gives this phenotype (2):
- Ccr6 (C-C motif chemokine receptor 6): Ccr6<tm1(EGFP)Irw>/Ccr6<tm1(EGFP)Irw> PMID:16713979
- Tnf (tumor necrosis factor): Tnf<tm1Ljo>/Tnf<tm1Ljo> PMID:9223320

Further genes annotated to more specific terms (2):
- Ighm (immunoglobulin heavy constant mu)
- Fcamr (Fc receptor, IgA, IgM, high affinity)
